Organism: Danio rerio
Source: Alliance of Genome Resources curated wild-type expression
Aspect: zebrafish anatomy

Genes expressed here (18):
- atp1b3a (ATPase Na+/K+ transporting subunit beta 3a): (Segmentation:20-25 somites, RNA in situ) PMID:8951667
- wnt1 (wingless-type MMTV integration site family, member 1): (Segmentation:20-25 somites, RNA in situ) PMID:9007239
- sost (sclerostin): (Segmentation:26+ somites, RNA in situ) PMID:22575304
- sema3aa (sema domain, immunoglobulin domain (Ig), short basic domain, secreted, (semaphorin) 3Aa): (Segmentation:14-19 somites, RNA in situ) PMID:10386838
- atoh8 (atonal bHLH transcription factor 8): (Segmentation:14-19 somites, RNA in situ) PMID:34120256
- atoh1a (atonal bHLH transcription factor 1a): (Segmentation:26+ somites, RNA in situ) PMID:41592563; (Segmentation:26+ somites, RNA in situ) PMID:22544365; 1 more
- dag1 (dystroglycan 1): (Segmentation:14-19 somites, RNA in situ) PMID:18632251
- pcdh19 (protocadherin 19): (Segmentation:14-19 somites, RNA in situ) PMID:19757381
- evx1 (even-skipped homeobox 1): (Segmentation:14-19 somites, RNA in situ) PMID:11091087
- smoc2 (SPARC related modular calcium binding 2): (Segmentation:20-25 somites, RNA in situ) PMID:25044883
- pou3f3b (POU class 3 homeobox 3b): (Segmentation:14-19 somites, RNA in situ) PMID:1417821
- neo1a (neogenin 1a): (Segmentation:26+ somites, RNA in situ) PMID:12351191
- pou3f1 (POU class 3 homeobox 1): (Segmentation:20-25 somites, RNA in situ) PMID:8674416
- myh14 (myosin, heavy chain 14, non-muscle): (Segmentation:20-25 somites, RNA in situ) PMID:23665442
- adamts9 (ADAM metallopeptidase with thrombospondin type 1 motif, 9): (Segmentation:14-19 somites, RNA in situ) PMID:25879701
- wnt3 (wingless-type MMTV integration site family, member 3): (Segmentation:14-19 somites, RNA in situ) PMID:19452545
- crestin (crestin): (Segmentation:14-19 somites, RNA in situ) PMID:34120256
- large2 (LARGE xylosyl- and glucuronyltransferase 2): (Segmentation:14-19 somites, RNA in situ) PMID:18632251

Structure: upper rhombic lip
Anterior-most region of dorsal hindbrain within rhombomere 1, adjacent the midbrain-hindbrain boundary.
Identifier: ZFA:0001442
Parent terms: is a anatomical entity; is a multi-tissue structure; part of rhombomere 1; part of rhombic lip
